Set: Hypothyroidism
Species: Homo sapiens
Database: Harmonizome dataset DISEASES Experimental Gene-Disease Association Evidence Scores 2025
Description: A deficiency of thyroid hormone. (Experimental Factor Ontology, EFO_0004705)
Set type: disease
Association: gene-disease associations by integrating evidence from experimental studies
Measurement: genetic association by data aggregation from genome-wide association and other genetic association studies

Genes (519):
XPA, FOXE1, VAV3, ATXN2, SH2B3, PDE8B, PTPN22, PHTF1, RSBN1, SPATA13, PHETA1, CUX2, PDE10A, PHF20L1, TG, LPP, BACH2, HIPK1, AP4B1, DCLRE1B, BCL2L15, POLR1C, STAT1, STAT4, HLA-DQA1,
HLA-DRB1, SNTG2, PXDN, TPO, RTKN2, CD69, KLRF1, CLEC2D, CLEC2B, C1QTNF6, IL2RB, SSTR3, CYTH4, TMPRSS6, RAC2, C1QTNF9, RPS6KA2, RNASET2, TRIB2, IL15RA, PFKFB3, IL2RA, RBM17, HORMAD2, CD44,
SLC1A2, TSLIG3B, RASGRP1, RBPJ, SMIM20, RAB5B, RPS26, PMEL, SUOX, IKZF4, CDK2, MTMR3, PSMB7, NEK6, PDE4C, LSM4, PGPEP1, JUND, MPV17L2, IQCN, RAB3A, MICOS10, CAPZB, NBL1, PLIN3,
ARRDC5, FEM1A, TICAM1, UHRF1, NCBP1, PPIP5K2, TLR3, BCL2L12, IRF3, RRAS, AP2A1, ADM5, CPT1C, PRR12, PRMT1, SCAF1, FAM149A, TSKS, HCRT, KCNH4, KAT2A, HSPB9, GHDC, ZNF385C, STAT5B,
C17orf113, DHX58, RAB5C, IFI30, ARID5B, CDX2, URAD, FLT3, POU2F1, CD247, CREG1, FHL3, INPP5B, SF3A3, MTF1, UTP11, DGKA, LIF, ESYT1, RPL41, ZC3H10, MYL6B, PA2G4, ERBB3, LHX2,
RNF214, PAFAH1B2, SIDT2, BACE1, PCSK7, TAGLN, CLNK, C12orf42, KPNB1, TBX21, OSBPL7, TBKBP1, ADCY7, BRD7, OR5V1, OR11A1, GABBR1, OR10C1, UBD, MAS1L, OR2H1, OR2H2, TCF7, VDAC1, SKP1,
CDC37, MRPL4, ICAM1, ICAM3, PDE4A, TYK2, FDX2, ICAM5, RAVER1, ICAM4, ZGLP1, ACAP1, SPEM3, PRXL2B, EIF5A, NEURL4, PLCH2, TMEM102, SPEM2, GPS2, TNK1, ELP5, SLC2A4, HES5, PLSCR3,
MMEL1, CTDNEP1, PANK4, TNFRSF14, YBX2, CLDN7, TMEM95, GABARAP, TMEM256, PHF23, KCTD11, TTC34, SPEM1, NLGN2, CEP164, HRAS, DEAF1, IRF7, CDHR5, RASSF7, SCT, PHRF1, LMNTD2, DRD4, LRRC56,
RAVER2, EXOC2, JAK1, IRF4, DUSP22, CD226, DOK6, RTTN, CHRAC1, AGO2, PTK2, TENT4B, RAD51B, CTLA4, ICOS, DZIP3, P2RY10, PDE7B, IFNE, PRCC, SH2D2A, PEAR1, MRPL24, INSRR, HDGF,
NTRK1, ISG20L2, MYH15, HHLA2, CIP2A, SESN1, ARMC2, SNRPC, ILRUN, UBASH3A, TFF2, TMPRSS3, SLC37A1, RSPH1, TFF1, CEP76, PSMG2, PTPN2, RNH1, PTDSS2, TIMP4, SYN2, ERO1B, LGALS8, EDARADD,
HEATR1, SLC25A38, CCR8, CX3CR1, BHLHE40, CLPS, PLEKHA1, LHFPL5, ARMS2, FKBP5, CLPSL1, HTRA1, CLPSL2, ARMC12, BTBD16, HLA-DQB2, HLA-DQA2, PIK3R5, NTN1, PIK3R6, TNFSF11, TGFB2, LRRC71, RRP15, TMEM131,
NRG1, TNPO3, IRF5, SPATA32, PLCD3, MAP3K14, HEXIM2, FMNL1, HEXIM1, ACBD4, TSHR, CEP128, PYM1, TANK, ZDHHC12, PKN3, ZER1, TBC1D13, SET, STARD4, SPTAN1, CAMK4, CD5, C1orf141, DDX59,
IL23R, SERBP1, PGA3, PGA4, IL12RB2, VPS37C, KIF14, NFATC1, ATP9B, ALPK3, ZNF592, SLC28A1, VPS13D, TNFRSF1B, TNFRSF8, ITPK1, MOAP1, CARS2, NAXD, RAB20, COL4A2, GRB7, ZPBP2, MIEN1, ERBB2,
FOXO1, IKZF3, SASH1, SAMD5, RUNX3, LY75, GLIS3, CD302, TRAF3IP2, MARCHF7, FYN, BAZ2B, TNP1, IGFBP5, IGFBP2, HLA-DRB5, POGLUT1, CFL2, BAZ1A, ADPRH, TIMMDC1, CD80, TMEM39A, PLA1A, MAGI3,
CEP57L1, ZBTB25, HSPA2, MTHFD1, FOXK1, AKAP5, AP5Z1, RADIL, ZBTB1, FAM76B, ARFGEF2, PREX1, SLC25A28, GOT1, NKX2-3, CCDC134, THADA, CENPM, MEI1, ZFP36L2, SHISA8, TNFRSF13C, SREBF2, XPO1, USP34,
FAP, ITGB3, EFCAB13, MYL4, IFIH1, GCA, GPR137, CCDC88B, HDAC7, TRMT112, RAPGEF3, ENDOU, CATSPERZ, RPAP3, FKBP2, PTPN12, ELMO1, SLC48A1, PLCB3, PPP1R14B, PRDX5, BAD, KCNK4, RPS6KA4, ESRRA,
ZNF365, GPR18, GPR183, UBAC2, RLN1, PDCD1LG2, PLGRKT, CD274, RLN2, VPS52, ZBTB22, RXRB, RING1, TAPBP, HSD17B8, RPS18, PFDN6, RGL2, SLC39A7, COL11A2, WDR46, B3GALT4, STAB2, DAXX, FADS3,
FEN1, RAB3IL1, MYRF, FADS1, DAGLA, FADS2, TMEM258, TNFAIP3, MRPL10, MYL6, SMARCC2, GDF15, LRRC25, EVPL, ZNF281, TBXAS1, HIPK2, ZACN, FBF1, GALR2, ACOX1, CLEC2L, CDK3, TRIM65, TEN1,
SRP68, MRPL38, BNC2, CCDC171, ADGRD2, EPS8L2, TMEM80, PRAG1, MAN2A1, INSR, ARHGEF18, ZNF557, SIK3, PRG2, SLC43A3, SSRP1, PRG3, TIMM10, RTN4RL2, P2RX3, SLC43A1, IL21R, IL4R, GTF3C1, MUCL3,
PSORS1C1, SFTA2, NPEPPS, MUC21, C6orf15, MUC22, PSORS1C2, CCHCR1, PPARG, CBLB, ITGB8, RPSA, B3GNT2, NFE2L3, HNRNPA2B1, CBX3, FOXA2, CHRNA9, RHOH, PPP4R3B, PNPT1, CFAP36, MLH1, LRRFIP2, TRANK1,
EPM2AIP1, MGME1, TRAT1, SNX5, BANF2, RETNLB, OVOL2, RNF141, LYVE1, AMPD3, CHD7, RAB2A, GSTM1, GSTM5, EPS8L3, GSTM3, GSTM2, COLEC10, TNFRSF11B
